microRNA set: RP11-392A22.2
Species: Homo sapiens
Database: miEAA, NPInter mature

microRNAs (1):
hsa-miR-106a-3p
